Organism: Mus musculus
Source: MSigDB 2026.2.Mm, Mammalian Phenotype Ontology

Members (19):
Amigo1, C3, C3ar1, Cacna1f, Cngb1, Crx, Eml1, Erc2, Foxn4, Gja10, Gnat2, Mef2d, Megf10, Megf11, Otx2, Prox1, Ptf1a, Rorb, Syne2

Set: MP_ABNORMAL_RETINA_HORIZONTAL_CELL_MORPHOLOGY
any structural anomaly of the laterally interconnecting neurons in the outer plexiform layer of the retina that connect rods of one part of the retina with cones in another part of the retina
Exact source: MP:0006068
